Organism: Homo sapiens
Source: Enrichr library Rummagene signatures
Set type: gene sets mined from supplementary tables of open-access papers
Resource: https://rummagene.com/

Labelled up (19):
ATF4, BACH2, BCL6B, CEBPA, CEBPB, CEBPE, ELF5, IRF9, JUN, LHX6, NR1H4, OLIG1, OLIG2, PAX7, SPI1, SPIC, TEAD1, TEAD2, ZNF410

Gene list: PMC7655814-41598 2020 76574 MOESM4 ESM.xlsx-27 Up TF motifs-TFs
Study: PMC7655814
